# regulation of autophagy of mitochondrion (GO:1903146)

Organism: Mus musculus
Source: miEAA, GO Annotations indirect mature

microRNAs (10):
mmu-miR-136-5p, mmu-miR-15a-5p, mmu-miR-17-5p, mmu-miR-182-5p, mmu-miR-223-3p, mmu-miR-25-3p, mmu-miR-26a-5p, mmu-miR-27a-3p, mmu-miR-324-3p, mmu-miR-758-3p
